2-hydroxyacyl-CoA lyase activity
Canis lupus familiaris, Gene Ontology annotations

Catalysis of the reaction: a 2-hydroxy fatty acyl-CoA = a fatty aldehyde + formyl-CoA. The reaction acts on 2-hydroxy-3-methyl-branched fatty acyl-CoA and 2-hydroxy-long-chain fatty acyl-CoA.

Identifier: GO:0106359
Parent terms: is a aldehyde-lyase activity
Aspect: molecular function
Evidence codes: IEA electronic annotation

Genes annotated directly (1):
- HACL1 (2-hydroxyacyl-CoA lyase 1): enables, IEA
